Structure: Ppd17 neuroblast
Species: Drosophila melanogaster
Database: Alliance of Genome Resources curated wild-type expression
Description: Neuroblast 17 of the dorsal posterior protocerebrum.
Identifier: FBbt:00005943
Parent terms: is a dorsal posterior protocerebral neuroblast

Genes expressed here (1):
- tll (tailless): (embryonic stage 11, in situ reporter) PMID:12835380
